DLX3 (distal-less homeobox 3)
Homo sapiens, ChEA3 tissue library, brain

Content: genes co-expressed with the factor in samples of this tissue

Co-expressed genes (300):
CYP2C58P, RP11-9L18.2, RP11-266L9.1, SMU1, NPM1P41, RPS27P16, OR13D1, RSF1, AC013470.8, SKA2, NUDT21, FAM197Y7, RP11-329N22.2, TRIM45, FXR1, LIME1, RP11-1082I11.2, FAM197Y3, RDH8, DUX4L37, RP11-1E11.1, RP11-439M15.1, CDH1, METTL8, CLDN6,
CRYBG2, SLC16A13, SNRNP40, WNT6, DSP, CTB-60B18.23, CGN, ANO9, VGLL1, PROC, KRT18, RHOXF1P3, KANK4, C1orf141, SLC2A3, SPINT1, KRT8, GTF3C4, SP6, CTD-2566J3.2, ADRB1, OR56B1, MFSD6L, CDH3, GABRP,
RHOXF1P1, RPL23AP50, SLC39A6, FREM2, CLEC2B, BCAM, SACK1B, TBX3, TESMIN, EDDM3A, ITGB6, LYPD6B, GDF6, BNC1, ADAMTSL4, CYLC2, MYOZ1, RBBP8NL, EPCAM, GATA3, ESRP1, ADORA2BP1, GRHL2, CCT5, VTCN1,
COL17A1, RP11-591L14.2, HAND1, CGB7, LEMD1, CLDN7, OR2AG1, ENPP7P6, TINAGL1, HAPLN1, RP11-642E20.2, MXD1, PKP2, MPIG6B, MYO1D, RHOXF1P2, PRSS8, CTSV, KRT19, SEMA3D, DSG2, IGF2, TPM1, ST14, AP1M2,
RPH3AL, PARM1, ANXA3, ERI3, HSPG2, PKP3, STK26, DSC2, VIT, RP11-404E12.1, GAPDHP1, KDF1, TRPM4, CYSRT1, DUS2, RP11-175I17.6, TOMM22, PRDX6, MYL7, RP11-119H12.3, LIN7B, LL22NC03-80A10.11, RPL31P3, TBC1D1, AMOT,
KB-1269D1.8, UBE3B, EPS8L2, AC010287.1, RP3-340B19.5, SMTNL2, PRR15, SLC27A6, PTDSS2, PERP, IL17RE, LAPTM4A, CCL11, AC004019.10, F11R, AC006539.3, OVOL1, LAMA5, CENPVL3, POLR3K, RP11-507J18.1, KMT2B, TAPBPL, CPZ, CDX2,
CDC50B, LAMB1, RP11-656G20.1, ADAMTS18, CTB-60B18.22, BCAR1, ROR1, CASR, SLFN13, CDC42BPG, CATSPERB, HPGD, SPINT2, FBN3, PRSS22, ITGA9, JUP, TP63, HEPH, RAB25, KRTAP19-1, NPIPA8, ZNF385C, L1TD1, ISYNA1,
PCDHGB7, NBEAL2, GABRE, ZNF471, APBB3, PRMT8, GALT, RPS11P6, RAB26, S100A11, RP11-793H13.10, RP11-108N13.1, LRATD2, CTAGE8, FBXL21P, CLCN5, TJP3, GDPD4, BAMBI, DDX50, PPL, MXRA5, RP11-507M3.1, RAB28P5, CLEC4E,
B3GNT8, WDR86, VDAC1P13, GOLGA8R, TFAP2A, TAC4, CST6, MTND5P31, TBC1D24, DUSP1, FERMT1, IRF6, CYP17A1, HEXD, ERVV-2, MDK, SCGB2B2, BMP4, DPP10, RP9P, CAPN6, PERM1, ZNF324, CERS3, SOAT2,
AIFM2, CRISP3, LGALS16, VAMP1, TEAD3, CECR2, ENPEP, NTF4, DAG1, SLC7A5, SLCO2A1, PTPRF, ARHGEF34P, RNF43, ARHGEF5, LCP1, GAPDHP19, DEFB104B, PRSS48, CCDC9, ANKRD63, PABPC4L, FRMD1, ARHGAP28, AHNAK,
DEFB104A, MAGEA11, CCDC18, AC009133.22, OR10A5, AC092718.1, ERRFI1, RP11-510I6.2, PCGF1, STT3B, RBMS1, ZBED2, PHKB, BORCS8, RP11-453N18.1, OR13F1, FAM241B, P4HB, GRIK5, RP11-231N9.1, MED9, HOXA1, HNRNPA1P66, TPSP2, LRP2,
YAP1, VARS2, SH2D4A, RAB2B, DDX3X, PTK7, LSR, PPP1R2P6, SACK1H, HGSNAT, PRTG, ARSI, EDNRA, CTC-559E9.6, GALNT3, CTD-2105E13.6, ODAM, NLRP7, CREB3L2, KLB, SVBP, DENND1C, RPL23AP22, PRSS12, CRYGN
